# unspecified (part 5 of 13)

Organism: Danio rerio
Source: Alliance of Genome Resources curated wild-type expression
Aspect: zebrafish anatomy

Annotation with this anatomy term indicates that a structure was not specified by the author.

Genes expressed here, continued:
- klhl20: (Blastula:512-cell, RNA in situ); (Gastrula:75%-epiboly, RNA in situ); 32 more
- rps18: (Segmentation:10-13 somites, RNA in situ); (Gastrula:50%-epiboly, RNA in situ); 32 more
- si:ch211-40k21.9: (Blastula:Sphere, RNA in situ); (Blastula:512-cell, RNA in situ); 32 more
- pno1: (Segmentation:10-13 somites, RNA in situ); (Gastrula:Bud, RNA in situ); 7 more
- gspt1l: (Cleavage:2-cell, RNA in situ); (Blastula:High, RNA in situ); 32 more
- dcaf13: (Blastula:256-cell, RNA in situ); (Pharyngula:Prim-5, RNA in situ); 32 more
- mthfr: (Blastula:256-cell, RNA in situ); (Segmentation:14-19 somites, RNA in situ); 32 more
- tmem54a: (Cleavage:32-cell, RNA in situ); (Pharyngula:High-pec, RNA in situ); 32 more
- acot11b: (Blastula:30%-epiboly, RNA in situ); (Blastula:Oblong, RNA in situ); 32 more
- trim71: (Gastrula:90%-epiboly, RNA in situ); (Gastrula:75%-epiboly, RNA in situ); 4 more
- timm50: (Hatching:Long-pec, RNA in situ) PMID:15044455
- tbc1d19: (Blastula:512-cell, RNA in situ); (Pharyngula:Prim-5, RNA in situ); 32 more
- prdm9: (Pharyngula:Prim-5, RNA in situ); (Cleavage:32-cell, RNA in situ); 32 more
- rp9: (Hatching:Long-pec, RNA in situ); (Pharyngula:Prim-5, RNA in situ); 32 more
- p2rx4a: (Cleavage:2-cell, RNA in situ); (Gastrula:Germ-ring, RNA in situ); 32 more
- tmco4 (transmembrane and coiled-coil domains 4): (Blastula:128-cell, RNA in situ); (Pharyngula:Prim-5, RNA in situ); 32 more
- immt: (Segmentation:5-9 somites, RNA in situ); (Segmentation:10-13 somites, RNA in situ); 1 more
- hnrnph1l: (Gastrula:50%-epiboly, RNA in situ); (Blastula:High, RNA in situ); 32 more
- jak1: (Segmentation:14-19 somites, RNA in situ)
- eve1: (Gastrula:Shield, RNA in situ) PMID:15110047; (Gastrula:Shield, RNA in situ) PMID:17681137; 21 more
- aup1: (Segmentation:1-4 somites, RNA in situ); (Gastrula:Bud, RNA in situ); 32 more
- im:7142525: (Gastrula:75%-epiboly, RNA in situ); (Blastula:1k-cell, RNA in situ); 32 more
- itgb8: (Gastrula:Germ-ring, RNA in situ); (Blastula:1k-cell, RNA in situ); 32 more
- snai1b: (Segmentation:10-13 somites, RNA in situ) PMID:14534133
- cnn2: (Segmentation:14-19 somites, RNA in situ) PMID:16317011; (Pharyngula:Prim-25, RNA in situ); 2 more
- tmem33: (Hatching:Long-pec, RNA in situ); (Blastula:256-cell, RNA in situ); 32 more
- dohh: (Blastula:256-cell, RNA in situ); (Gastrula:90%-epiboly, RNA in situ); 32 more
- tcf7l2: (Segmentation:1-4 somites, RNA in situ) PMID:12204269; (Cleavage:2-cell, RNA in situ); 23 more
- im:7146765: (Segmentation:20-25 somites, RNA in situ); (Blastula:512-cell, RNA in situ); 32 more
- ghdc: (Segmentation:20-25 somites, RNA in situ); (Gastrula:90%-epiboly, RNA in situ); 32 more
- cul1b: (Blastula:Oblong, RNA in situ); (Segmentation:20-25 somites, RNA in situ); 32 more
- dlx4b: (Segmentation:1-4 somites, RNA in situ) PMID:15188428; (Segmentation:5-9 somites, RNA in situ) PMID:15188428; 4 more
- tigarb (TP53 induced glycolysis regulatory phosphatase b): (Cleavage:4-cell, RNA in situ); (Gastrula:90%-epiboly, RNA in situ); 32 more
- actn3a: (Adult, cDNA clone) PMID:9874500
- c1galt1c1: (Zygote:1-cell, RNA in situ); (Cleavage:64-cell, RNA in situ); 32 more
- anxa5b: (Gastrula:Shield, northern) PMID:12799347; (Blastula:High, RT-PCR) PMID:14651927; 21 more
- lbr: (Gastrula:75%-epiboly, RNA in situ); (Gastrula:Shield, RNA in situ); 5 more
- eya1: (Cleavage:4-cell, RNA in situ); (Gastrula:Bud, RNA in situ) PMID:15229178; 9 more
- im:7136565: (Gastrula:Germ-ring, RNA in situ); (Gastrula:90%-epiboly, RNA in situ); 32 more
- nubp1: (Blastula:Oblong, RNA in situ); (Segmentation:10-13 somites, RNA in situ); 32 more
- extl3 (exostosin like glycosyltransferase 3): (Gastrula:Germ-ring, RNA in situ); (Segmentation:14-19 somites, RNA in situ); 32 more
- ndufc2: (Blastula:128-cell, RNA in situ); (Segmentation:14-19 somites, RNA in situ); 32 more
- ccnjl: (Pharyngula:High-pec, RNA in situ); (Blastula:30%-epiboly, RNA in situ); 32 more
- rdh8a: (Segmentation:14-19 somites, RT-PCR) PMID:15026171; (Blastula:Sphere, RT-PCR) PMID:15026171; 8 more
- vars1: (Cleavage:64-cell, RNA in situ); (Blastula:Dome, RNA in situ); 32 more
- keap1a: (Larval:Days 21-29, cDNA clone) PMID:12167159
- ankra2: (Pharyngula:High-pec, RNA in situ); (Segmentation:14-19 somites, RNA in situ); 6 more
- atp1a1b: (Adult, RT-PCR) PMID:11435403; (Adult, cDNA clone) PMID:11435403
- si:busm1-172d23.2: (Pharyngula:Prim-25, RNA in situ); (Pharyngula:Prim-15, RNA in situ)
- hemk1: (Segmentation:5-9 somites, RNA in situ); (Pharyngula:Prim-5, RNA in situ); 32 more
- zpd: (Cleavage:2-cell, RNA in situ); (Pharyngula:Prim-5, RNA in situ); 32 more
- lyset: (Gastrula:90%-epiboly, RNA in situ); (Cleavage:8-cell, RNA in situ); 32 more
- ackr5: (Segmentation:14-19 somites, RNA in situ)
- pcid2: (Blastula:Oblong, RNA in situ); (Gastrula:50%-epiboly, RNA in situ); 32 more
- rtn4ip1: (Blastula:Dome, RNA in situ); (Gastrula:Shield, RNA in situ); 32 more
- ywhae2: (Gastrula:50%-epiboly, RNA in situ); (Blastula:Dome, RNA in situ); 32 more
- cratb: (Blastula:512-cell, RNA in situ); (Zygote:1-cell, RNA in situ); 32 more
- epn1a: (Segmentation:10-13 somites, RNA in situ); (Blastula:High, RNA in situ); 33 more
- lrba: (Pharyngula:High-pec, RNA in situ); (Cleavage:16-cell, RNA in situ); 32 more
- cpsf1: (Gastrula:Bud, RNA in situ); (Pharyngula:Prim-15, RNA in situ); 32 more
- zgc:86839: (Hatching:Pec-fin, RNA in situ); (Gastrula:90%-epiboly, RNA in situ); 32 more
- wasf2: (Segmentation:5-9 somites, RNA in situ); (Blastula:256-cell, RNA in situ); 32 more
- ventx: (Hatching:Long-pec, RT-PCR) PMID:15188434; (Blastula:30%-epiboly, RNA in situ) PMID:15269175; 24 more
- ktn1 (kinectin 1): (Segmentation:1-4 somites, RNA in situ); (Segmentation:5-9 somites, RNA in situ); 1 more
- cdc34b: (Segmentation:5-9 somites, RNA in situ)
- zgc:77880: (Blastula:Dome, RNA in situ); (Segmentation:1-4 somites, RNA in situ); 32 more
- surf1: (Blastula:128-cell, RNA in situ); (Gastrula:Shield, RNA in situ); 32 more
- pcdh1a5: (Gastrula:90%-epiboly, immunohistochemistry) PMID:18602383; (Larval:Days 7-13, immunohistochemistry) PMID:18602383; 42 more
- zdhhc16a: (Hatching:Pec-fin, RNA in situ); (Segmentation:26+ somites, RNA in situ); 32 more
- dync1i2a: (Blastula:256-cell, RNA in situ); (Cleavage:16-cell, RNA in situ); 32 more
- ass1: (Gastrula:Bud, RNA in situ); (Gastrula:Bud, RT-PCR) PMID:24465614
- im:6892093: (Gastrula:90%-epiboly, RNA in situ); (Gastrula:Germ-ring, RNA in situ); 32 more
- polr3d: (Blastula:Oblong, RNA in situ); (Segmentation:5-9 somites, RNA in situ); 32 more
- mphosph6: (Gastrula:Bud, RNA in situ); (Segmentation:14-19 somites, RNA in situ); 32 more
- rnf2: (Pharyngula:High-pec, RNA in situ); (Blastula:128-cell, RNA in situ); 32 more
- reep3b (receptor accessory protein 3b): (Segmentation:1-4 somites, RNA in situ); (Cleavage:4-cell, RNA in situ); 32 more
- pcmtl: (Blastula:Dome, RNA in situ); (Gastrula:90%-epiboly, RNA in situ); 32 more
- foxk1: (Segmentation:5-9 somites, RNA in situ); (Blastula:30%-epiboly, RNA in situ); 32 more
- bmp4: (Blastula:Sphere, RT-PCR) PMID:9370264; (Gastrula:75%-epiboly, RNA in situ) PMID:17322405; 49 more
- shhb: (Pharyngula:Prim-15, RNA in situ) PMID:12900450; (Segmentation:20-25 somites, RNA in situ) PMID:12368263; 4 more
- slc12a9: (Cleavage:16-cell, RNA in situ); (Gastrula:50%-epiboly, RNA in situ); 32 more
- edn1: (Pharyngula:Prim-5, RNA in situ) PMID:12952905
- fetub: (Hatching:Long-pec, RNA in situ); (Pharyngula:High-pec, RNA in situ)
- rnd3a (Rho family GTPase 3a): (Segmentation:5-9 somites, RNA in situ); (Pharyngula:Prim-5, RNA in situ)
- im:7146717: (Pharyngula:High-pec, RNA in situ); (Segmentation:20-25 somites, RNA in situ); 32 more
- armc1l: (Gastrula:Germ-ring, RNA in situ); (Gastrula:Shield, RNA in situ); 4 more
- rpa2: (Adult, northern) PMID:14961282
- im:7151735 (im:7151735): (Segmentation:1-4 somites, RNA in situ); (Segmentation:20-25 somites, RNA in situ); 32 more
- esrrd: (Pharyngula:Prim-5, RNA in situ) PMID:15088146; (Pharyngula:Prim-25, RNA in situ) PMID:15088146
- wu:fc54b03: (Pharyngula:Prim-25, RNA in situ); (Segmentation:20-25 somites, RNA in situ); 1 more
- im:7152285: (Gastrula:Bud, RNA in situ); (Pharyngula:Prim-25, RNA in situ); 32 more
- p4ha1b: (Cleavage:32-cell, RNA in situ); (Gastrula:Shield, RNA in situ); 32 more
- sox5: (Segmentation:10-13 somites, RNA in situ)
- ciao1 (cytosolic iron-sulfur assembly component 1): (Segmentation:5-9 somites, RNA in situ); (Cleavage:8-cell, RNA in situ); 32 more
- c3a.2 (complement C3a, tandem duplicate 2): (Adult, cDNA clone) PMID:9874500
- amd1: (Segmentation:1-4 somites, RNA in situ); (Blastula:30%-epiboly, RNA in situ); 32 more
- hoxb9a: (Segmentation:5-9 somites, RNA in situ) PMID:11404086
- tsc22d2: (Pharyngula:Prim-5, RNA in situ)
- glra4a (glycine receptor, alpha 4a): (Hatching:Long-pec, RT-PCR) PMID:11274795; (Adult, RNA in situ) PMID:11274796; 5 more
- ppdpfa: (Segmentation:5-9 somites, RNA in situ); (Segmentation:14-19 somites, RNA in situ)
- galca: (Segmentation:20-25 somites, RNA in situ); (Hatching:Pec-fin, RNA in situ); 32 more
- vcana: (Segmentation:20-25 somites, northern) PMID:15003632; (Segmentation:14-19 somites, northern) PMID:15003632; 4 more
- tnnt3a: (Hatching:Long-pec, RT-PCR) PMID:12761854; (Pharyngula:Prim-15, RT-PCR) PMID:12761854; 5 more
- gpx8: (Pharyngula:Prim-5, RNA in situ); (Pharyngula:Prim-15, RNA in situ); 3 more
- mecp2: (Adult, RNA in situ) PMID:15527897; (Pharyngula:Prim-5, RNA in situ) PMID:15527897; 2 more
- ctsba: (Segmentation:10-13 somites, RNA in situ)
- syce2: (Blastula:Dome, RT-PCR) PMID:15737632; (Gastrula:75%-epiboly, RT-PCR) PMID:15737632; 26 more
- eomesa: (Pharyngula:Prim-5, immunohistochemistry) PMID:14530296; (Blastula:1k-cell, RNA in situ) PMID:14530296; 18 more
- dclre1a: (Cleavage:4-cell, RNA in situ); (Segmentation:14-19 somites, RNA in situ); 32 more
- rnf13: (Segmentation:20-25 somites, RNA in situ); (Gastrula:50%-epiboly, RNA in situ); 32 more
- zc3h15: (Gastrula:Germ-ring, RNA in situ); (Cleavage:32-cell, RNA in situ); 32 more
- nasp: (Pharyngula:High-pec, RNA in situ); (Gastrula:90%-epiboly, RNA in situ); 32 more
- gpt2: (Gastrula:50%-epiboly, RNA in situ); (Segmentation:5-9 somites, RNA in situ); 32 more
- clptm1: (Gastrula:Germ-ring, RNA in situ); (Gastrula:90%-epiboly, RNA in situ); 9 more
- hoxb5a: (Segmentation:14-19 somites, cDNA clone) PMID:11440248; (Segmentation:10-13 somites, RNA in situ) PMID:11440248; 8 more
- arf2a: (Blastula:1k-cell, RNA in situ); (Cleavage:8-cell, RNA in situ); 32 more
- sptssa: (Cleavage:32-cell, RNA in situ); (Segmentation:26+ somites, RNA in situ); 32 more
- pcdh1a4: (Pharyngula:Prim-25, immunohistochemistry) PMID:18602383; (Larval:Day 4, immunohistochemistry) PMID:18602383; 42 more
- rpl5a: (Blastula:256-cell, RNA in situ); (Blastula:128-cell, RNA in situ); 32 more
- dbx1b: (Segmentation:26+ somites, RNA in situ) PMID:10673033; (Pharyngula:Prim-5, RT-PCR) PMID:10673033; 7 more
- septin6 (septin 6): (Hatching:Long-pec, RNA in situ); (Pharyngula:Prim-25, RNA in situ); 2 more
- psma6a: (Blastula:256-cell, RNA in situ); (Segmentation:10-13 somites, RNA in situ); 32 more
- cry5: (Adult, northern) PMID:10971654
- fbl: (Gastrula:Shield, RNA in situ); (Gastrula:Germ-ring, RNA in situ); 4 more
- kctd9b: (Cleavage:64-cell, RNA in situ); (Blastula:256-cell, RNA in situ); 32 more
- id:ibd5063: (Segmentation:5-9 somites, RNA in situ); (Segmentation:14-19 somites, RNA in situ)
- im:7145502: (Cleavage:32-cell, RNA in situ); (Blastula:High, RNA in situ); 32 more
- pcm1: (Segmentation:10-13 somites, RNA in situ); (Hatching:Long-pec, RNA in situ); 32 more
- mphosph8: (Cleavage:16-cell, RNA in situ); (Segmentation:14-19 somites, RNA in situ); 32 more
- im:7136611: (Pharyngula:Prim-15, RNA in situ); (Cleavage:8-cell, RNA in situ); 32 more
- yju2: (Segmentation:20-25 somites, RNA in situ); (Blastula:256-cell, RNA in situ); 32 more
- pax9: (Hatching:Long-pec, RNA in situ) PMID:21330472; (Segmentation:14-19 somites, RNA in situ)
- phip (PHIP subunit of CUL4-Ring ligase complex): (Blastula:256-cell, RNA in situ); (Blastula:High, RNA in situ); 32 more
- im:7151296: (Blastula:256-cell, RNA in situ); (Segmentation:1-4 somites, RNA in situ); 32 more
- gpd1c: (Cleavage:2-cell, RNA in situ); (Segmentation:1-4 somites, RNA in situ); 32 more
- hells: (Gastrula:50%-epiboly, RNA in situ); (Gastrula:75%-epiboly, RNA in situ); 4 more
- cplane2: (Gastrula:Shield, RNA in situ); (Gastrula:90%-epiboly, RNA in situ); 32 more
- egln1b: (Hatching:Long-pec, RNA in situ); (Blastula:512-cell, RNA in situ); 32 more
- fbxo2: (Pharyngula:Prim-25, RNA in situ); (Pharyngula:High-pec, RNA in situ); 5 more
- neurod6a: (Larval:Day 5, RT-PCR) PMID:10235116; (Gastrula:Bud, RT-PCR) PMID:10235116; 6 more
- lmnb1: (Cleavage:16-cell, RNA in situ); (Gastrula:75%-epiboly, RNA in situ); 32 more
- tgfb2: (Gastrula:Bud, RNA in situ)
- dvl2: (Blastula:1k-cell, RNA in situ); (Segmentation:14-19 somites, RNA in situ); 32 more
- foxb1b: (Gastrula:Bud, RNA in situ) PMID:12223403
- dnajc19: (Pharyngula:Prim-25, RNA in situ); (Blastula:30%-epiboly, RNA in situ); 32 more
- isl2a: (Segmentation:26+ somites, RNA in situ) PMID:11395004; (Pharyngula:Prim-5, RNA in situ) PMID:18713863; 7 more
- npat: (Hatching:Pec-fin, RNA in situ); (Blastula:256-cell, RNA in situ); 32 more
- igf1ra (insulin like growth factor 1a receptor): (Cleavage:32-cell, RNA in situ); (Segmentation:20-25 somites, RNA in situ); 35 more
- babam2: (Pharyngula:Prim-5, RNA in situ); (Blastula:30%-epiboly, RNA in situ); 32 more
- pik3r3a: (Blastula:256-cell, RNA in situ); (Cleavage:2-cell, RNA in situ); 32 more
- atp1a3a: (Adult, cDNA clone) PMID:11435403; (Adult, RT-PCR) PMID:11435403
- glulb: (Segmentation:5-9 somites, RNA in situ); (Blastula:30%-epiboly, RNA in situ); 1 more
- prkdc: (Segmentation:26+ somites, RNA in situ); (Segmentation:5-9 somites, RNA in situ); 32 more
- gmcl1: (Pharyngula:Prim-25, RNA in situ); (Segmentation:14-19 somites, RNA in situ); 42 more
- sars2: (Gastrula:Bud, RNA in situ); (Gastrula:Shield, RNA in situ); 32 more
- six2a: (Segmentation:20-25 somites, cDNA clone) PMID:11401394; (Segmentation:14-19 somites, RNA in situ)
- col5a2a: (Segmentation:5-9 somites, RNA in situ); (Blastula:Oblong, RNA in situ); 32 more
- gata3: (Gastrula:Germ-ring, RT-PCR) PMID:15543604; (Gastrula:Shield, RT-PCR) PMID:15543604; 8 more
- golm1: (Cleavage:4-cell, RNA in situ); (Segmentation:14-19 somites, RNA in situ); 32 more
- abcd3a: (Blastula:Oblong, RNA in situ); (Hatching:Long-pec, RNA in situ); 32 more
- srpk1a: (Pharyngula:Prim-5, RNA in situ); (Segmentation:1-4 somites, RNA in situ); 32 more
- upp2: (Gastrula:Germ-ring, RNA in situ); (Pharyngula:Prim-5, RNA in situ); 32 more
- dtl: (Gastrula:Shield, RNA in situ); (Gastrula:50%-epiboly, RNA in situ); 4 more
- cinp: (Pharyngula:High-pec, RNA in situ); (Blastula:Dome, RNA in situ); 32 more
- prss1: (Pharyngula:Prim-25, RNA in situ); (Segmentation:5-9 somites, RNA in situ); 11 more
- gas6: (Segmentation:1-4 somites, RNA in situ); (Segmentation:5-9 somites, RNA in situ); 1 more
- im:7139905: (Pharyngula:Prim-5, RNA in situ); (Hatching:Long-pec, RNA in situ); 32 more
- cldnk: (Pharyngula:Prim-25, RNA in situ); (Pharyngula:Prim-15, RNA in situ)
- casp9: (Blastula:1k-cell, RNA in situ); (Gastrula:90%-epiboly, RNA in situ); 32 more
- gcnt4b.2: (Gastrula:Germ-ring, RNA in situ); (Hatching:Pec-fin, RNA in situ); 32 more
- im:7145953: (Blastula:Dome, RNA in situ); (Gastrula:Germ-ring, RNA in situ); 32 more
- rilpl2: (Zygote:1-cell, RT-PCR) PMID:22722342; (Cleavage:64-cell, RT-PCR) PMID:22722342; 2 more
- sigmar1: (Cleavage:8-cell, RNA in situ); (Gastrula:90%-epiboly, RNA in situ); 32 more
- tmed5: (Gastrula:Germ-ring, RNA in situ); (Blastula:High, RNA in situ); 32 more
- cryaba: (Gastrula:Shield, RT-PCR) PMID:16326146; (Segmentation:26+ somites, RT-PCR) PMID:16326146; 19 more
- ptpn1: (Zygote:1-cell, RNA in situ); (Blastula:128-cell, RNA in situ); 32 more
- rabgef1l: (Cleavage:64-cell, RNA in situ); (Blastula:512-cell, RNA in situ); 32 more
- hdac1: (Gastrula:Germ-ring, RNA in situ); (Cleavage:64-cell, RNA in situ); 32 more
- ciao3 (cytosolic iron-sulfur assembly component 3): (Segmentation:5-9 somites, RNA in situ); (Blastula:High, RNA in situ); 32 more
- cul4a: (Cleavage:16-cell, RNA in situ); (Segmentation:14-19 somites, RNA in situ); 32 more
- pomp: (Gastrula:50%-epiboly, RNA in situ); (Segmentation:14-19 somites, RNA in situ); 32 more
- lrrc4ba: (Gastrula:90%-epiboly, RNA in situ); (Gastrula:Bud, RNA in situ); 4 more
- tet2: (Gastrula:Bud, RNA in situ); (Blastula:256-cell, RNA in situ); 32 more
- ccdc9: (Segmentation:10-13 somites, RNA in situ); (Segmentation:20-25 somites, RNA in situ); 32 more
- tpst1l: (Gastrula:50%-epiboly, RNA in situ); (Gastrula:Shield, RNA in situ); 32 more
- krtcap2: (Segmentation:14-19 somites, RNA in situ)
- zgc:86609: (Blastula:Dome, RNA in situ); (Blastula:128-cell, RNA in situ); 32 more
- hnrnpr: (Gastrula:Shield, RNA in situ); (Hatching:Long-pec, RNA in situ); 32 more
- im:6903306: (Segmentation:10-13 somites, RNA in situ); (Segmentation:1-4 somites, RNA in situ); 32 more
- gabra4: (Segmentation:14-19 somites, RNA in situ)
- im:7148482: (Blastula:512-cell, RNA in situ); (Segmentation:14-19 somites, RNA in situ); 32 more
- eif4a3: (Hatching:Long-pec, RNA in situ); (Pharyngula:High-pec, RNA in situ); 32 more
- hmga1a: (Gastrula:90%-epiboly, RNA in situ); (Blastula:30%-epiboly, RNA in situ); 7 more
- mnx2a: (Larval:Protruding-mouth, RNA in situ) PMID:15031114; (Larval:Day 4, RNA in situ) PMID:15063174
- zic2b: (Segmentation:20-25 somites, RNA in situ); (Gastrula:75%-epiboly, RNA in situ) PMID:15262889; 1 more
- im:7151289: (Cleavage:16-cell, RNA in situ); (Cleavage:8-cell, RNA in situ); 32 more
- f7: (Adult, cDNA clone) PMID:11459993; (Adult, RT-PCR) PMID:11459993; 2 more
- sike1: (Pharyngula:Prim-25, RNA in situ); (Blastula:128-cell, RNA in situ); 32 more
- clasp2: (Blastula:256-cell, RNA in situ); (Segmentation:10-13 somites, RNA in situ); 32 more
- ctu1 (cytosolic thiouridylase subunit 1 homolog (S. pombe)): (Blastula:256-cell, RNA in situ); (Cleavage:32-cell, RNA in situ); 32 more
- ppiab: (Pharyngula:Prim-15, RNA in situ); (Segmentation:5-9 somites, RNA in situ); 32 more
- pafah1b3 (platelet-activating factor acetylhydrolase, isoform Ib, gamma subunit): (Pharyngula:Prim-15, RNA in situ); (Segmentation:26+ somites, RNA in situ); 32 more
- aldocb: (Adult, RT-PCR) PMID:12486526
- hoxb4a (homeobox B4a): (Segmentation:10-13 somites, RNA in situ) PMID:11861475; (Segmentation:26+ somites, RNA in situ) PMID:12668631; 1 more
- sst2 (somatostatin 2): (Pharyngula:Prim-5, RNA in situ) PMID:12049777; (Larval:Protruding-mouth, RNA in situ) PMID:12049777; 3 more
- mtm1: (Gastrula:90%-epiboly, RNA in situ); (Gastrula:75%-epiboly, RNA in situ); 32 more
- lsm7: (Cleavage:32-cell, RNA in situ); (Gastrula:Shield, RNA in situ); 32 more
- ik: (Gastrula:Germ-ring, RNA in situ); (Gastrula:Shield, RNA in situ); 33 more
- tbx2b: (Gastrula:Shield, RT-PCR) PMID:16033799; (Gastrula:50%-epiboly, RT-PCR) PMID:16033799; 8 more
- ube2nb: (Gastrula:Shield, RNA in situ); (Blastula:256-cell, RNA in situ); 32 more
- hddc2: (Segmentation:20-25 somites, RNA in situ); (Zygote:1-cell, RNA in situ); 32 more
- erbb2: (Pharyngula:Prim-5, RNA in situ); (Blastula:1k-cell, RNA in situ); 32 more
- fzd3a: (Larval:Day 5, RNA in situ)
- cmtm6: (Segmentation:20-25 somites, RNA in situ); (Segmentation:26+ somites, RNA in situ); 3 more
- nkx2.2a: (Segmentation:20-25 somites, RNA in situ) PMID:14522874; (Pharyngula:Prim-25, RNA in situ) PMID:10049354; 9 more
- hsd17b12a: (Gastrula:Bud, RT-PCR) PMID:15026171; (Pharyngula:Prim-5, RT-PCR) PMID:15026171; 8 more
- im:6904045: (Blastula:High, RNA in situ); (Segmentation:10-13 somites, RNA in situ); 32 more
- scfd1: (Adult, RT-PCR) PMID:12798289; (Adult, northern) PMID:12798289
- ndufs2: (Pharyngula:High-pec, RNA in situ); (Blastula:30%-epiboly, RNA in situ); 32 more
- rtraf: (Blastula:Dome, RNA in situ); (Segmentation:20-25 somites, RNA in situ); 32 more
- slc25a5: (Blastula:30%-epiboly, RNA in situ); (Hatching:Long-pec, RNA in situ); 32 more
- hbba1: (Blastula:Sphere, RNA in situ); (Segmentation:14-19 somites, RNA in situ); 32 more
- pgam1b: (Gastrula:Bud, RNA in situ); (Cleavage:8-cell, RNA in situ); 32 more
- ndufa6: (Blastula:1k-cell, RNA in situ); (Zygote:1-cell, RNA in situ); 32 more
- cpt1a2b: (Pharyngula:Prim-5, RNA in situ); (Pharyngula:Prim-25, RNA in situ); 5 more
- napsa: (Cleavage:32-cell, RNA in situ); (Gastrula:Germ-ring, RNA in situ); 32 more
- etsrp: (Hatching:Long-pec, RNA in situ)
- im:4787610: (Blastula:High, RNA in situ); (Gastrula:90%-epiboly, RNA in situ); 32 more
- crestin: (Segmentation:14-19 somites, RNA in situ) PMID:14648845; (Segmentation:10-13 somites, RNA in situ) PMID:14534133; 12 more
- eif3i: (Blastula:128-cell, RNA in situ); (Gastrula:Shield, RNA in situ); 32 more
- im:7147827: (Blastula:1k-cell, RNA in situ); (Pharyngula:Prim-5, RNA in situ); 32 more
- zgc:66455: (Gastrula:50%-epiboly, RNA in situ); (Blastula:Oblong, RNA in situ); 32 more
- polr3gla: (Gastrula:Shield, RNA in situ); (Gastrula:75%-epiboly, RNA in situ); 4 more
- akirin1: (Pharyngula:Prim-5, RNA in situ); (Hatching:Pec-fin, RNA in situ); 32 more
- cryabb: (Adult, mass spec) PMID:18449354
- pola1: (Segmentation:10-13 somites, RNA in situ); (Segmentation:1-4 somites, RNA in situ); 8 more
- use1: (Cleavage:4-cell, RNA in situ); (Segmentation:10-13 somites, RNA in situ); 32 more
- notch3: (Pharyngula:Prim-25, RNA in situ) PMID:11287207; (Pharyngula:Prim-25, RNA in situ) PMID:15042710; 10 more
- mrpl34: (Blastula:High, RNA in situ); (Pharyngula:Prim-25, RNA in situ); 32 more
- ppp1r3ab: (Blastula:128-cell, RNA in situ); (Blastula:1k-cell, RNA in situ); 32 more
- pck2: (Segmentation:14-19 somites, RNA in situ)
- neb: (Gastrula:50%-epiboly, RNA in situ); (Segmentation:1-4 somites, RNA in situ); 32 more
- znf706: (Cleavage:8-cell, RNA in situ); (Segmentation:5-9 somites, RNA in situ); 32 more
- tbx15: (Gastrula:Shield, RNA in situ); (Cleavage:32-cell, RNA in situ); 32 more
- atp1b3b: (Adult, cDNA clone) PMID:11435403; (Adult, RT-PCR) PMID:11435403
- cdv3: (Blastula:128-cell, RNA in situ); (Cleavage:2-cell, RNA in situ); 32 more
- rpl10a: (Gastrula:50%-epiboly, RNA in situ); (Blastula:Sphere, RNA in situ); 32 more
- hmgb1b: (Gastrula:Bud, RNA in situ); (Segmentation:5-9 somites, RNA in situ); 2 more
- bsk146: (Pharyngula:Prim-25, RT-PCR) PMID:16403448; (Larval:Day 4, RT-PCR) PMID:16403448; 8 more
- lrig2: (Zygote:1-cell, RNA in situ); (Gastrula:Germ-ring, RNA in situ); 32 more
- pcna: (Larval:Day 5, immunohistochemistry) PMID:12128258; (Adult, RNA in situ) PMID:12012205; 2 more
- atp6v0ca: (Cleavage:2-cell, RNA in situ); (Segmentation:5-9 somites, RNA in situ); 18 more
- uck2a (uridine-cytidine kinase 2a): (Hatching:Long-pec, RNA in situ); (Blastula:1k-cell, RNA in situ); 32 more
- cstf3: (Segmentation:1-4 somites, RNA in situ); (Gastrula:75%-epiboly, RNA in situ); 32 more
- faima: (Gastrula:90%-epiboly, RNA in situ); (Blastula:Oblong, RNA in situ); 32 more
- rapgef1b: (Cleavage:4-cell, RNA in situ); (Blastula:Sphere, RNA in situ); 32 more
- rpl9 (ribosomal protein L9): (Pharyngula:Prim-15, RNA in situ); (Blastula:30%-epiboly, RNA in situ); 32 more
- spaw: (Segmentation:10-13 somites, RNA in situ) PMID:15084459; (Segmentation:14-19 somites, RNA in situ) PMID:15084459
- fabp7b: (Hatching:Long-pec, RNA in situ) PMID:15183304; (Pharyngula:Prim-5, RNA in situ) PMID:15183304; 4 more
- galnt6: (Gastrula:75%-epiboly, RNA in situ); (Gastrula:Bud, RNA in situ); 4 more
- iah1: (Cleavage:2-cell, RNA in situ); (Segmentation:26+ somites, RNA in situ); 32 more
- pou3f1: (Pharyngula:Prim-5, RNA in situ) PMID:11922991
- clockb (clock circadian regulator b): (Adult, northern) PMID:12354100; (Adult, nuclease protection assay) PMID:12354100
- rad51b: (Pharyngula:High-pec, RNA in situ); (Zygote:1-cell, RNA in situ); 32 more
- ttc9c: (Blastula:Sphere, RNA in situ); (Zygote:1-cell, RNA in situ); 32 more
- map7b: (Blastula:High, RNA in situ); (Blastula:128-cell, RNA in situ); 32 more
- im:7139644: (Blastula:Sphere, RNA in situ); (Pharyngula:Prim-5, RNA in situ); 32 more
- tm9sf4: (Blastula:High, RNA in situ); (Blastula:512-cell, RNA in situ); 32 more
- im:7136750: (Blastula:128-cell, RNA in situ); (Segmentation:20-25 somites, RNA in situ); 32 more
- camta1b: (Gastrula:50%-epiboly, RNA in situ); (Hatching:Long-pec, RNA in situ); 32 more
- si:ch211-159e12.5: (Gastrula:Shield, RNA in situ); (Pharyngula:Prim-5, RNA in situ); 32 more
- mffb: (Blastula:128-cell, RNA in situ); (Pharyngula:High-pec, RNA in situ); 32 more
- snrnp48: (Segmentation:5-9 somites, RNA in situ); (Cleavage:16-cell, RNA in situ); 32 more
- spint1a (serine peptidase inhibitor, Kunitz type 1 a): (Gastrula:Germ-ring, RNA in situ); (Gastrula:50%-epiboly, RNA in situ); 4 more
- cct8: (Blastula:Oblong, RNA in situ); (Hatching:Pec-fin, RNA in situ); 32 more
- zgc:101851: (Blastula:Oblong, RNA in situ); (Gastrula:75%-epiboly, RNA in situ); 32 more
- rbm18: (Gastrula:50%-epiboly, RNA in situ); (Blastula:Oblong, RNA in situ); 32 more
- mxi1: (Cleavage:4-cell, RNA in situ); (Cleavage:8-cell, RNA in situ); 1 more
- castor1: (Cleavage:2-cell, RNA in situ); (Gastrula:90%-epiboly, RNA in situ); 32 more
- ints15: (Gastrula:75%-epiboly, RNA in situ); (Pharyngula:Prim-15, RNA in situ); 32 more
- snrpc: (Blastula:30%-epiboly, RNA in situ); (Pharyngula:Prim-5, RNA in situ); 32 more
- fnbp1l: (Pharyngula:High-pec, RNA in situ); (Segmentation:10-13 somites, RNA in situ); 5 more
- dcun1d1: (Blastula:Sphere, RNA in situ); (Gastrula:50%-epiboly, RNA in situ); 32 more
- rad50: (Segmentation:1-4 somites, RNA in situ); (Segmentation:10-13 somites, RNA in situ); 32 more
- sgcb: (Segmentation:5-9 somites, RT-PCR) PMID:15013756; (Pharyngula:Prim-5, RT-PCR) PMID:15013756; 4 more
- mxd3: (Cleavage:32-cell, RNA in situ); (Gastrula:90%-epiboly, RNA in situ); 32 more
- id:ibd2148: (Segmentation:14-19 somites, RNA in situ)
- im:7152688: (Gastrula:Germ-ring, RNA in situ); (Cleavage:8-cell, RNA in situ); 32 more
- sim2: (Segmentation:5-9 somites, RNA in situ) PMID:11493543; (Segmentation:1-4 somites, RNA in situ) PMID:11493543; 3 more
- eif2b3: (Cleavage:32-cell, RNA in situ); (Gastrula:Germ-ring, RNA in situ); 33 more
- klf11a (KLF transcription factor 11a): (Blastula:1k-cell, RNA in situ); (Segmentation:10-13 somites, RNA in situ); 32 more
- slc25a28: (Segmentation:1-4 somites, RNA in situ); (Cleavage:32-cell, RNA in situ); 32 more
- epc2: (Gastrula:50%-epiboly, RNA in situ); (Gastrula:75%-epiboly, RNA in situ); 32 more
- zcrb1: (Cleavage:64-cell, RNA in situ); (Blastula:512-cell, RNA in situ); 32 more
- ppcdc: (Blastula:1k-cell, RNA in situ); (Segmentation:10-13 somites, RNA in situ); 32 more
- macroh2a2: (Segmentation:10-13 somites, RNA in situ); (Segmentation:14-19 somites, RNA in situ); 2 more
- cckb: (Larval:Day 5, RNA in situ)
- cry3b: (Adult, northern) PMID:10971654
- fam120b: (Cleavage:32-cell, RNA in situ); (Gastrula:50%-epiboly, RNA in situ); 32 more
- ncapg: (Gastrula:90%-epiboly, RNA in situ); (Segmentation:20-25 somites, RNA in situ); 11 more
- srfbp1: (Gastrula:Shield, RNA in situ); (Pharyngula:Prim-15, RNA in situ); 32 more
- rfc4: (Gastrula:75%-epiboly, RNA in situ); (Gastrula:50%-epiboly, RNA in situ); 7 more
- si:dkey-146m20.1 (si:dkey-146m20.1): (Hatching:Long-pec, RNA in situ); (Segmentation:10-13 somites, RNA in situ); 32 more
- srsf1b: (Blastula:Sphere, RNA in situ); (Cleavage:4-cell, RNA in situ); 32 more
- cstf2: (Segmentation:1-4 somites, RNA in situ); (Cleavage:64-cell, RNA in situ); 32 more
- slc26a5: (Adult, RNA in situ) PMID:12782792; (Pharyngula:High-pec, RNA in situ); 1 more
- rlf: (Cleavage:32-cell, RNA in situ); (Blastula:512-cell, RNA in situ); 32 more
- gtf2f1: (Segmentation:26+ somites, RNA in situ); (Segmentation:14-19 somites, RNA in situ); 32 more
- arpc1a: (Pharyngula:Prim-5, RNA in situ); (Cleavage:4-cell, RNA in situ); 32 more
- im:6912083: (Blastula:128-cell, RNA in situ); (Zygote:1-cell, RNA in situ); 32 more
- lrrc58b: (Gastrula:Shield, RNA in situ); (Segmentation:5-9 somites, RNA in situ); 32 more
- tbr1b: (Pharyngula:Prim-5, RNA in situ) PMID:12900450
- kptn: (Cleavage:8-cell, RNA in situ); (Pharyngula:Prim-25, RNA in situ); 32 more
- ndnl2: (Larval:Days 14-20, RNA in situ) PMID:14579385; (Adult, northern) PMID:14579385; 4 more
- pitrm1 (pitrilysin metallopeptidase 1): (Hatching:Long-pec, RNA in situ); (Gastrula:90%-epiboly, RNA in situ); 32 more
- minpp1b: (Blastula:Sphere, RNA in situ); (Cleavage:8-cell, RNA in situ); 32 more
- blmh: (Pharyngula:Prim-5, RNA in situ); (Cleavage:32-cell, RNA in situ); 32 more
- foxd3: (Segmentation:26+ somites, RNA in situ) PMID:16499899; (Segmentation:1-4 somites, RNA in situ) PMID:11087624; 7 more
- shbg (sex hormone-binding globulin): (Larval:Day 5, RT-PCR) PMID:15284198; (Adult, RT-PCR) PMID:15284198; 3 more
- efnb3b: (Gastrula:90%-epiboly, RNA in situ) PMID:11397014; (Pharyngula:Prim-25, RNA in situ) PMID:11397014; 5 more
- thoc5: (Blastula:1k-cell, RNA in situ); (Cleavage:8-cell, RNA in situ); 32 more
- prob1: (Cleavage:2-cell, RNA in situ); (Segmentation:1-4 somites, RNA in situ); 32 more
- stt3b: (Cleavage:4-cell, RNA in situ); (Blastula:Sphere, RNA in situ); 32 more
- tuba1b: (Hatching:Long-pec, RNA in situ) PMID:11287207
- g3bp1: (Pharyngula:High-pec, RNA in situ); (Zygote:1-cell, RNA in situ); 32 more
- zgc:92242: (Segmentation:10-13 somites, RNA in situ); (Gastrula:Shield, RNA in situ); 7 more
- tiam2a: (Gastrula:Bud, RNA in situ)
- si:dkey-251i10.2: (Pharyngula:Prim-15, RNA in situ); (Pharyngula:Prim-25, RNA in situ)
- nudcd1: (Gastrula:75%-epiboly, RNA in situ); (Hatching:Long-pec, RNA in situ); 32 more
- riok2: (Blastula:Oblong, RNA in situ); (Gastrula:Germ-ring, RNA in situ); 32 more
- im:7156351: (Segmentation:20-25 somites, RNA in situ); (Gastrula:90%-epiboly, RNA in situ); 32 more
- rexo2: (Cleavage:64-cell, RNA in situ); (Blastula:256-cell, RNA in situ); 32 more
- snrpe: (Gastrula:90%-epiboly, RNA in situ); (Blastula:256-cell, RNA in situ); 32 more
- vps29: (Pharyngula:High-pec, RNA in situ); (Segmentation:20-25 somites, RNA in situ); 32 more
- im:7145820: (Pharyngula:Prim-25, RNA in situ); (Hatching:Long-pec, RNA in situ); 32 more
- ubqln4: (Cleavage:8-cell, RNA in situ); (Pharyngula:High-pec, RNA in situ); 32 more

Identifier: ZFA:0001093
Parent terms: is a independent continuant; is a zebrafish anatomical entity
